# elongation stage spermatid

Organism: Drosophila melanogaster
Source: FlyBase phenotype annotations (phenotypic class, or the anatomical structure affected)

A spermatid which is no longer round, in which the nuclear shape changes from round to needle-shaped, and in which the mitochondrial derivatives unfolds, splits into two parts, and elongates along with the growing axoneme, with the two derivatives becoming unequal in size. The mitochondrial derivatives assume a characteristic position to a plane that splits the central pair of axoneme microtubules which changes slightly through elongation.

Genes whose perturbation gives this phenotype (28):
- Ack (Activated Cdc42 kinase): Ack<86> PMID:23562806
- blanks (blanks): blanks<KG00804> PMID:21912621
- Brca2 (BRCA2, DNA repair associated): Brca2<KO> PMID:30207912
- Bug22 (Basal body up regulated gene 22): Bug22<KO> PMID:24414207
- CG4045 (uncharacterized protein): Mettl1<KO1> (absent) PMID:39317727
- gdrd (goddard): gdrd<1> PMID:33712569
- HBS1 (HBS1): HBS1<1> PMID:30824860; HBS1<48> PMID:30824860; HBS1<172> PMID:30824860
- heph (hephaestus): heph<2> PMID:20616016; heph<2-d1> PMID:20616016
- Inos (myo-inositol-1-phosphate synthase): Inos<ΔDF> PMID:29991509; Inos<KG07679> PMID:29991509
- lncRNA:CR45362 (long non-coding RNA:CR45362): lncRNA:CR45362<KO> PMID:33720346
- Mer (Merlin): Mer<3> PMID:18186933; Mer<4> PMID:18186933
- mfrn (mitoferrin): mfrn<SH115> PMID:20565922
- mil (milkah): mil<hanabi-1> PMID:23454210
- mmm (missing minor mitochondria): mmm<MB04232> PMID:34822845
- Nemp (Nuclear envelope integral membrane protein): Nemp<RR1> (absent) PMID:32923640
- orb2 (orb2): orb2<R> PMID:34473243
- park (parkin): park<25> PMID:17123504
- pelo (pelota): pelo<PB60> PMID:30824860
- Pif1A (PFTAIRE-interacting factor 1A): Pif1A<Z3-5009> PMID:35328431
- Poc1 (Proteome of centrioles 1): Poc1<W87X> PMID:28094036
- PSMG1 (Proteasome assembly chaperone 1): PSMG1<f01807> PMID:30679029
- Rae1 (Rae1): Rae1<Z5584> PMID:23788425
- sac (sterile affecting ciliogenesis): sac<MB11257> PMID:34822845
- spag4 (sperm-associated antigen 4): spag4<unspecified> PMID:20647369
- tous (testes of unusual size): tous<MB01614> PMID:34822845
- unc (uncoordinated): unc<unspecified> PMID:15226257
- Usp14 (Ubiquitin specific protease 14): Usp14<f00779> PMID:31974276; Usp14<Δ32> PMID:31974276
- zip (zipper): zip<hs.P> PMID:16489228

Further genes annotated to more specific terms (64):
Fmr1, Rsph9, cmb, ana1, Pink1, ms(3)10R, SAK, Cby, Grip163, Rsph4a, Hsp83, Cep97, nsr, Cds, HDAC6, ms(2)10R, lup-1, wam, fws, ms(1)16, Rsbp15, Nup154, gish, wrl, twy,
l(1)10Bh, betaTub85D, Cog7, Rsph3, Cyp40, asl, Cyt-c-d, ms(1)4, CNT1, Rsph1, Diap1, fir, loopin-1, CG10137, fwd, lup-2, hmw, ms(2)3R, Chc, Atat, kl-3, scat, Hsp60C, S-Lap2, Sirt2,
ms(3)Z4934, bond, S-Lap3, Cep89, Cep135, fbl, Cep290, clu, ms(1)1, S-Lap1, Prosalpha6T, Wdr92, ms(1)413, tilB

Identifier: FBbt:00005310
Parent terms: is a spermatid
Child terms with annotated genes: axial complex (67); late elongation-stage spermatid (2); mid-late elongation-stage spermatid (2); early elongation stage spermatid (1)
